Insulin-mediated glucose transport
Mus musculus, NCI-Nature Pathway Interaction Database, Enrichment Map gene sets

Note: members projected from human orthologs

Genes (25):
- Akt1 (Akt serine/threonine kinase 1)
- Akt2 (Akt serine/threonine kinase 2)
- Gm14226 (predicted gene 14226)
- Gsk3b (glycogen synthase kinase 3 beta)
- Gys1 (glycogen synthase 1, muscle)
- Ins2 (insulin II)
- Insr (insulin receptor)
- Lnpep (leucyl/cystinyl aminopeptidase)
- Ppp1cc (protein phosphatase 1 catalytic subunit gamma)
- Ppp1r3a (protein phosphatase 1, regulatory subunit 3A)
- Prkci (protein kinase C, iota)
- Prkcz (protein kinase C, zeta)
- Rhoq (ras homolog family member Q)
- Sfn (stratifin)
- Slc2a4 (solute carrier family 2 (facilitated glucose transporter), member 4)
- Stx4a (syntaxin 4A (placental))
- Stxbp4 (syntaxin binding protein 4)
- Tbc1d4 (TBC1 domain family, member 4)
- Trip10 (thyroid hormone receptor interactor 10)
- Vamp2 (vesicle-associated membrane protein 2)
- Ywhab (tyrosine 3-monooxygenase/tryptophan 5-monooxygenase activation protein, beta polypeptide)
- Ywhae (tyrosine 3-monooxygenase/tryptophan 5-monooxygenase activation protein, epsilon polypeptide)
- Ywhag (tyrosine 3-monooxygenase/tryptophan 5-monooxygenase activation protein, gamma polypeptide)
- Ywhah (tyrosine 3-monooxygenase/tryptophan 5-monooxygenase activation protein, eta polypeptide)
- Ywhaz (tyrosine 3-monooxygenase/tryptophan 5-monooxygenase activation protein, zeta polypeptide)
